GO term: nuclear body
Species: Candida dubliniensis CD36
Database: Gene Ontology annotations
Description: Membraneless organelle present in the nucleoplasm and usually visible by confocal microscopy.
Identifier: GO:0016604
Parent terms: is a intracellular membraneless organelle; part of nucleoplasm
Child terms with annotated genes: nuclear exosome focus (4)
Aspect: cellular component
Evidence codes: IEA electronic annotation

Genes annotated directly (2):
- CD36_70460 (uncharacterized protein): located in, IEA
- VPS22 (ESCRT-II subunit protein): located in, IEA

Further genes annotated to more specific terms (3):
CD36_11570, PAPalpha, RRP6
